regulation of ribosome biogenesis
Danio rerio, Gene Ontology annotations

Any process that modulates the rate, frequency or extent of ribosome biogenesis. Ribosome biogenesis is the cellular process that results in the biosynthesis of constituent macromolecules, assembly, and arrangement of constituent parts of ribosome subunits.

Identifier: GO:0090069
Parent terms: is a regulation of cellular component biogenesis
Regulates: regulates ribosome biogenesis
Child terms with annotated genes: negative regulation of ribosome biogenesis (1)
Aspect: biological process
Evidence codes: IMP mutant phenotype; ISS sequence or structural similarity

Genes annotated directly (2):
- urb1 (URB1 ribosome biogenesis homolog): acts upstream of or within, IMP PMID:29246861
- znf574 (zinc finger protein 574): involved in, ISS

Further genes annotated to more specific terms (1):
- kat2b (lysine acetyltransferase 2B)
